Organism: Homo sapiens
Source: Harmonizome dataset DISEASES Text-mining Gene-Disease Association Evidence Scores 2025
Set type: disease
Association: gene-disease associations from automated text-mining of biomedical literature
Measurement: association by text-mining

Genes (340):
CRP, ALB, UBAC1, UPK1A, IL6, LCN2, UMOD, TLR4, STRADB, RNASE7, SLC5A2, REN, PAPOLG, IL1B, KCNIP1, TNF, CXCL8, INS, VIM, PCDH8, GPT, ACE, HAVCR1, HABP2, CXCR1,
CD248, UPK3A, B2M, OGA, NPHS1, IREB2, CD4, OXA1L, F2, TLR5, IL10, STX2, TLR2, IL1A, IFNG, PTH, CST3, CAMP, F3, AMBP, CD55, CCL2, MPO, STX1A, RNASE6,
EPO, CXCL1, TLR1, LTF, TGFB1, DEFB1, IL2, CD8A, IL17A, DPEP1, NR3C2, MDH2, RNF112, ST8SIA2, C3, OPRD1, MYD88, AQP2, CSF3, DPP4, GLI3, ATP12A, AZU1, AGT, ATP4A,
IL18, IL4, FN1, AVP, CD68, KRT7, IRF3, GPT2, UPK1B, PRADC1, DEFB4A, PTPRC, UPK2, SLC5A1, CXCL10, TMEM174, EQTN, HP, CASP1, CXCR2, PLA2R1, SERPINC1, MME, CCL5, PTX3,
PRTN3, APOL1, GLP1R, ITGAX, CRIP3, MTOR, KRT20, ICAM1, ADAMTS13, THBD, RASD2, GCG, SLC22A8, PXDNL, PAX2, PXDN, CCL20, CCL3, IFNB1, NPPB, DEFA5, TREM1, CXCL9, SERPINE1, ESPL1,
CD19, AGXT, CXCL2, CSF2, POMC, ITGAM, KLK3, ATP6V1B1, C5AR1, NLRP3, CCL4, CKM, CKMT2, CKMT1B, HLA-A, CKB, PLG, HAMP, IRF7, TIRAP, CYP3A4, CXCL5, CA2, GAPDH, MGAM,
LY96, PIK3C2A, ACE2, FCGR3B, FCGR3A, LCN1, MMP9, SI, IL5, CX3CL1, TLR9, SCNN1G, RNASE8, OXT, VWF, RAD51, NFKB1, IFNA1, CEACAM5, PGF, PRKD1, MIF, MBL2, SCGB1A1, SIGIRR,
LRP2, FGF23, IL1RN, PTGS2, JUN, CHRM3, CD34, CES5A, AKT1, LBP, MB, KIT, EDN1, C4A, SLC12A1, CD46, FOS, ACTB, TLR3, SAA1, ADM, IL13, PAX8, EFEMP1, EGF,
HPSE2, KNG1, SLC4A1, AVPR2, SPP1, EMD, CX3CR1, ESM1, HMGB1, ELANE, CD86, SERPINA1, DNAH8, CCDC160, FOXP3, ERV3-1, ERVFRD-1, NCAM1, CEACAM3, PKHD1, NPHS2, TG, PPIG, STAT3, CASP3,
NPPA, TIMP1, ACR, AQP1, HLA-B, PIGR, SAA2, WT1, RNASE3, FLII, CR2, BCL2, SDC1, MMP8, ERVW-1, TLR6, OPRM1, TP53, TNXB, FABP1, IGFBP7, BMP7, S100A7, CXCL12, GATA3,
ENG, LEP, CFP, MCU, DEFA4, IRAK3, CEACAM6, CTLA4, SDHB, RNF123, TNFSF13B, IL9, CXCL13, SYP, CDH1, GUCY2D, ACP7, ORM2, REXO2, CFH, FCGR1A, SELP, SELE, HSPD1, TBPL1,
CD38, NFAT5, ACO1, UPK3B, TNFRSF8, PLAT, CD80, IL7, CD40LG, ITGB2, AGTR1, SELL, MUC1, PLXDC1, F7, CCR2, SLC5A11, TIMP2, A2M, CEACAM21, CCR5, PKD1, ORM1, HMOX1, VCAM1,
CUBN, C5AR2, RNASE4, SUFU, IL1R1, MIOX, PYCARD, TTR, EYA1, CD163, MCOLN3, TLR7, CD40, G6PD, IL15, CASP4, SLC9A3, PECAM1, GGT6, TLR10, HBD, GBGT1, LGALS3, MAPK3, ADIPOQ,
S100A8, CD1C, HIF1A, RBMS2, REL, SLC47A2, XDH, CD27, LTA, GGT7, STAP2, CFB, CLEC4E, H6PD, RNASET2

Gene list: Pyelitis
